Gene set: Bilirubin induced brain injury in the newborn
Species: Homo sapiens
Database: Enrichr library Rare Diseases AutoRIF ARCHS4 Predictions
Set type: genes associated with a disease
Resource: https://amp.pharm.mssm.edu/geneshot/

Genes (200):
ZYX, ICAM1, TNIP1, GM2A, LAMP1, ZC3H12A, CXCL3, MMP9, PI4K2A, OSCAR, AMPD3, CD14, RAB32, SMOX, SOCS3, FCGRT, PFKFB3, TSPAN4, ABHD12, ANXA5, ABTB2, PLEKHM2, C8B, SLC66A2, PSTPIP2,
STEAP3, IL27, IKBKG, C9, TPP1, CCL3, LILRB5, BCAP31, FERMT3, OGFR, CCL3L3, SLAMF7, F9, MAFG, RNASE1, SMIM3, GSTO1, LILRB4, PGD, BCL3, ACP5, NFKB2, SDS, GRINA, APH1A,
DAB2, MGAT1, C1QA, RAB7B, METRNL, SERPINB2, PSAP, CREG1, SERPINB8, ARL8A, TNS3, AHRR, TOM1, ITIH4, MAT1A, CYP2C8, TICAM1, PTPN1, CCRL2, RASL11A, TREM2, CLCN7, TPRA1, SLC15A3, LACTB,
MAN2B1, INF2, IL10, GGTA1P, RNF19B, LGMN, NPL, PDGFB, SPSB1, FUCA1, MMP19, SQSTM1, GYS2, MYO9B, WDR1, FURIN, C3P1, ABCD1, RNH1, ACSM5, NAGLU, PLEKHO2, NUCB1, RAB35, MAPKAPK2,
PLG, ACP2, GAA, CD68, CEBPB, CD274, PLD3, NIPAL4, FOLR2, VSIG4, SIGLEC1, ADORA2A, OSGIN1, NPC2, EMILIN2, AKT1S1, PXDC1, NFKBIE, FTH1, SLC2A6, TFE3, HEXB, SRXN1, CYP2E1, TMBIM1,
TRAF1, CHMP4B, STX11, SLC22A1, IER3, KIAA0930, ITIH1, CCR5, CSF1R, LHFPL2, CAPZB, HPX, C1QC, B4GALT5, CTSZ, GRN, GPR84, RAB5C, ENG, FAM20C, EHD1, NINJ1, TRIP10, INSIG1, MMP14,
IL1B, CFHR4, C8A, TSPAN33, CDKN1A, RP11-295K3.1, GLA, DRAM1, MAP2K3, FLVCR2, ARHGAP31, FTL, SRC, CTSB, FCN2, CD163, SPHK1, CYP1B1, CAPG, SDF4, CTSD, PIM3, CTSL, SQOR, MBL2,
USP12, TMEM51, CH507-9B2.1, PDCD1LG2, CTSA, MOB3C, SLC25A47, CLCF1, IFI30, CFHR5, KMO, PPIF, PLAUR, SNX9, MGLL, GPX1, IL1RN, CYP27A1, CERS2, IRAK2, MSC, CYP2C9, SIRPA, PILRA, STAB1
